Organism: Candida tropicalis MYA-3404
Source: Gene Ontology annotations
Aspect: cellular component
Evidence codes: IEA electronic annotation

Genes annotated directly: located in, IEA (24):
- GLC7 (type 1 serine/threonine-protein phosphatase catalytic subunit)
- KAR9 (Kar9p)
- CDC42 (Rho family GTPase)
- INT1 (Int1p)
- BNI1 (formin)
- SPA2 (Spa2p)
- CDC3 (septin)
- MYO5 (myosin 5)
- MOB2 (Mob2p)
- RSR1 (Ras family GTPase)
- SEC3 (GTP-Rho binding exocyst subunit)
- CDC11 (septin)
- CDC5 (polo kinase)
- GIN4 (protein kinase)
- CDC12 (septin)
- CBK1 (serine/threonine protein kinase)
- SMT3 (SUMO family protein)
- BNI4 (Bni4p)
- BUD2 (Bud2p)
- SEP7 (septin)
- BOI2 (Boi2p)
- CDC10 (septin)
- BNR1 (Bnr1p)
- HSL1 (protein kinase)

Further genes annotated to more specific terms (3):
- IQG1 (Iqg1p)
- MYO1 (myosin 1)
- RGA2 (Rga2p)

GO term: cellular bud neck
The constriction between the mother cell and daughter cell (bud) in an organism that reproduces by budding.
Identifier: GO:0005935
Parent terms: is a site of polarized growth; part of cellular bud
Child terms with annotated genes: cellular bud neck contractile ring (5); cellular bud neck septin structure (5); cellular bud neck polarisome (1)
